midbody
Dictyostelium discoideum, Gene Ontology annotations

A thin cytoplasmic bridge formed between daughter cells at the end of cytokinesis. The midbody forms where the contractile ring constricts, and may persist for some time before finally breaking to complete cytokinesis.

Identifier: GO:0030496
Parent terms: is a cellular anatomical structure
Child terms with annotated genes: Flemming body (5)
Aspect: cellular component
Evidence codes: IBA biological aspect of ancestor; IDA direct assay; IEA electronic annotation; ISS sequence or structural similarity

Genes annotated directly (6):
- DDB_G0276689 (hypothetical protein): is active in, IBA
- DDB_G0286065 (hypothetical protein): is active in, IBA
- dlpA (dynamin like protein): located in, IDA PMID:23679940
- exoc3 (exocyst complex subunit 3): located in, ISS; IEA
- kif12 (kinesin family member 12): colocalizes with, IDA PMID:15546981
- mad1 (mitotic spindle assembly checkpoint protein 1): is active in, IDA (existence starts and ends during mitotic anaphase) PMID:19466752

Further genes annotated to more specific terms (5):
- exoc7 (exocyst complex subunit 7)
- exoc4 (exocyst complex subunit 4)
- exoc6 (exocyst complex subunit 6)
- exoc1 (exocyst complex subunit 1)
- exoc2 (exocyst complex subunit 2)
